Organism: Rattus norvegicus
Source: Gene Ontology annotations
Aspect: biological process
Evidence codes: IBA biological aspect of ancestor; IDA direct assay; IEA electronic annotation; IEP expression pattern; IMP mutant phenotype; ISO sequence orthology; ISS sequence or structural similarity; NAS non-traceable author statement; TAS traceable author statement

Genes annotated directly (40):
- Ptk2b (protein tyrosine kinase 2 beta): involved in, IMP PMID:11739395; IEA
- Plau (plasminogen activator, urokinase): involved in, IMP PMID:15854129
- Jun (Jun proto-oncogene, AP-1 transcription factor subunit): acts upstream of or within, ISO | involved in, IMP PMID:15126605
- Ephb1 (Eph receptor B1): involved in, ISS; IEA; ISO
- Tek (TEK receptor tyrosine kinase): acts upstream of or within, ISO | involved in, IEA; ISO
- Vegfb (vascular endothelial growth factor B): involved in, IEP PMID:12230324
- Calcrl (calcitonin receptor like receptor): involved in, IBA; ISO
- Ramp2 (receptor activity modifying protein 2): involved in, ISS; IBA; ISO
- Casp8 (caspase 8): acts upstream of or within, ISO | involved in, ISS; ISO
- Angpt1 (angiopoietin 1): acts upstream of or within, ISO | involved in, IBA; ISO
- Hmox1 (heme oxygenase 1): involved in, IDA PMID:12593860
- Nrp2 (neuropilin 2): involved in, IEA
- Angpt2 (angiopoietin 2): acts upstream of or within, ISO | involved in, IEP PMID:16439712; IBA; IEA; ISO
- Med1 (mediator complex subunit 1): involved in, ISS; IEA; ISO
- Pdcl3 (phosducin-like 3): involved in, IBA; ISO
- Fgf10 (fibroblast growth factor 10): involved in, IEP PMID:12565793
- Il15 (interleukin 15): involved in, TAS PMID:14581351
- Il18 (interleukin 18): involved in, ISO; ISS PMID:11466388
- Sox18 (SRY-box transcription factor 18): acts upstream of or within, ISO | involved in, IBA; IEA; ISO
- Pdgfa (platelet derived growth factor subunit A): acts upstream of or within, ISO | involved in, ISS; IBA
- Vegfa (vascular endothelial growth factor A): acts upstream of or within, ISO | involved in, TAS PMID:12181492; IMP PMID:16230500; IEA; ISO
- Vegfc (vascular endothelial growth factor C): involved in, IMP PMID:12706123
- Gpr15 (G protein-coupled receptor 15): involved in, IBA; ISO
- Itgav (integrin subunit alpha V): involved in, IEP PMID:12926533; IBA; IEA; ISO
- Bloc1s6 (biogenesis of lysosomal organelles complex 1 subunit 6): involved in, IEA
- Apold1 (apolipoprotein L domain containing 1): involved in, IEP PMID:15102925; IBA
- Mmp2 (matrix metallopeptidase 2): involved in, IEP PMID:12234794
- Ccn2 (cellular communication network factor 2): acts upstream of or within, ISO | involved in, TAS PMID:12193543
- Actg1l1 (actin, gamma 1 like 1): acts upstream of or within positive effect, ISO
- Ackr3 (atypical chemokine receptor 3): involved in, IEA
- Scg2 (secretogranin II): involved in, ISS; IBA; ISO
- Efna1 (ephrin A1): involved in, NAS PMID:12615978
- Acvrl1 (activin A receptor like type 1): acts upstream of or within, ISO | involved in, IBA; ISO
- Mmp14 (matrix metallopeptidase 14): involved in, IEP PMID:14766216
- Pxdn (peroxidasin): acts upstream of, ISO
- Ptgs2 (prostaglandin-endoperoxide synthase 2): involved in, IMP PMID:21273371
- Nrp1 (neuropilin 1): acts upstream of or within, ISO | involved in, IEA; ISO
- Lepr (leptin receptor): involved in, IMP PMID:12393625; ISS; ISO
- Actg1 (actin, gamma 1): acts upstream of or within positive effect, ISO
- Epgn (epithelial mitogen): involved in, ISS; IEA; ISO

Genes annotated directly: acts upstream of or within, ISO (73):
- Abcg2 (ATP binding cassette subfamily G member 2)
- Adgra2 (adhesion G protein-coupled receptor A2)
- Adra2b (adrenoceptor alpha 2B)
- Bmp4 (bone morphogenetic protein 4)
- Bmpr2 (bone morphogenetic protein receptor type 2)
- Capsl (calcyphosine-like)
- Cav1 (caveolin 1)
- Ccdc134 (coiled-coil domain containing 134)
- Cfh (complement factor H)
- Cgnl1 (cingulin-like 1)
- Clic4 (CLIC family member 4)
- Ctnnb1 (catenin beta 1)
- Cyp1b1 (cytochrome P450, family 1, subfamily b, polypeptide 1)
- Dicer1 (dicer 1 ribonuclease III)
- Dll4 (delta like canonical Notch ligand 4)
- Dysf (dysferlin)
- Elk3 (ETS transcription factor ELK3)
- Eng (endoglin)
- Enpep (glutamyl aminopeptidase)
- Fam222a (family with sequence similarity 222, member A)
- Fgf18 (fibroblast growth factor 18)
- Fgf9 (fibroblast growth factor 9)
- Fgfr1 (Fibroblast growth factor receptor 1)
- Flt1 (Fms related receptor tyrosine kinase 1)
- Fzd4 (frizzled class receptor 4)
- Fzd5 (frizzled class receptor 5)
- Fzd8 (frizzled class receptor 8)
- Gna13 (G protein subunit alpha 13)
- Grem1 (gremlin 1, DAN family BMP antagonist)
- Hand1 (heart and neural crest derivatives expressed 1)
- Hif1a (hypoxia inducible factor 1 subunit alpha)
- Hs6st1 (heparan sulfate 6-O-sulfotransferase 1)
- Hspa12b (heat shock protein family A (Hsp70) member 12B)
- Kctd10 (potassium channel tetramerization domain containing 10)
- Klf5 (KLF transcription factor 5)
- Lemd3 (LEM domain containing 3)
- Map3k7 (mitogen activated protein kinase kinase kinase 7)
- Mapk14 (mitogen activated protein kinase 14)
- Meis1 (Meis homeobox 1)
- Meox2 (mesenchyme homeobox 2)
- Mir126b (microRNA 126b)
- Ndp (norrin cystine knot growth factor NDP)
- Nos3 (nitric oxide synthase 3)
- Ovol2 (ovo-like zinc finger 2)
- Pecam1 (platelet and endothelial cell adhesion molecule 1)
- Plcd1 (phospholipase C, delta 1)
- Plcd3 (phospholipase C, delta 3)
- Pnpla6 (patatin like domain 6, lysophospholipase)
- Pofut1 (protein O-fucosyltransferase 1)
- Pten (phosphatase and tensin homolog)
- Ptk2 (protein tyrosine kinase 2)
- Rbpj (recombination signal binding protein for immunoglobulin kappa J region)
- Rspo3 (R-spondin 3)
- Rtl1 (retrotransposon-like 1)
- Setd2 (SET domain containing 2, histone lysine methyltransferase)
- Shc1 (SHC adaptor protein 1)
- Shh (sonic hedgehog signaling molecule)
- Slc32a1 (solute carrier family 32 member 1)
- Tal1 (TAL bHLH transcription factor 1, erythroid differentiation factor)
- Tbx1 (T-box transcription factor 1)
- Tbx4 (T-box transcription factor 4)
- Tgfa (transforming growth factor alpha)
- Tgfbr1 (transforming growth factor, beta receptor 1)
- Tmem100 (transmembrane protein 100)
- Tmem215 (transmembrane protein 215)
- Ubp1 (upstream binding protein 1)
- Vash1 (vasohibin 1)
- Vezf1 (vascular endothelial zinc finger 1)
- Vhl (von Hippel-Lindau tumor suppressor)
- Vps4b (vacuolar protein sorting 4 homolog B)
- Wasf2 (WASP family member 2)
- Wnt7a (Wnt family member 7A)
- Wnt7b (Wnt family member 7B)

Genes annotated directly: involved in, IEA; ISO (21):
- Lep (leptin)
- Hoxb13 (homeo box B13)
- Esm1 (endothelial cell-specific molecule 1)
- Hoxb3 (homeo box B3)
- Nppc (natriuretic peptide C)
- Gnai2 (G protein subunit alpha i2)
- Fbn1 (fibrillin 1)
- Bmpr1a (bone morphogenetic protein receptor type 1A)
- Ephb3 (Eph receptor B3)
- Ephb2 (Eph receptor B2)
- Hoxa3 (homeobox A3)
- Eif2ak3 (eukaryotic translation initiation factor 2 alpha kinase 3)
- Mmrn2 (multimerin 2)
- Gdf2 (growth differentiation factor 2)
- Pank2 (pantothenate kinase 2)
- Gja5 (gap junction protein, alpha 5)
- Ptprb (protein tyrosine phosphatase, receptor type, B)
- Adm2 (adrenomedullin 2)
- Plxnd1 (plexin D1)
- Rnf213 (ring finger protein 213)
- Tgfbi (transforming growth factor, beta induced)

Genes annotated directly: involved in, ISS; ISO (7):
Adgrg1, Ccn3, Emcn, Myh9, Slc31a1, Thy1, Xbp1

Genes annotated directly: involved in, ISO (30):
Adam8, Angpt4, Atp5f1b, Ccl12, Edn2, Ednra, Efnb2, Egf, Flna, Gab1, Hey1, Hoxa7, Itgb1, Jam3, Minar2, Ndnf, Nox1, Npr3, Nrcam, Nucleolin, Prkx, Prok2, Ramp1, Rasa1, Robo4,
Rora, Sat1, Serpine1, Sirt1, Srpk2

Genes annotated directly: acts upstream of or within, ISO | involved in, IBA (7):
- Col18a1 (collagen type XVIII alpha 1 chain)
- Epas1 (endothelial PAS domain protein 1)
- Fgfr2 (fibroblast growth factor receptor 2)
- Mcam (melanoma cell adhesion molecule)
- Pknox1 (PBX/knotted 1 homeobox 1)
- S1pr1 (sphingosine-1-phosphate receptor 1)
- Sox17 (SRY-box transcription factor 17)

Genes annotated directly: involved in, IBA (10):
Amotl1, Aggf1, Epha2, Itga2b, Amotl2, Kdr, Pdgfrb, Bcam, Col12a1, Amot

Genes annotated directly: involved in, IBA; IEA; ISO (5):
Ephb4, Igfbp7, Tmem201, Cd93, Rasip1

Genes annotated directly: acts upstream of or within, ISO | involved in, ISO (4):
Anxa2 Ang C1galt1 Ywhaz

Further genes annotated to more specific terms (86):
Ehd4, Notch4, Cdh5, Tcf21, Acvr1, Cd34, Gata2, Jmjd8, Thbs1, Pgf, Ets1, Hpse, Nfatc3, Bmper, E2f7, Flvcr2, Slit2, Ace, Robo1, Pik3cb, Cxcl12, E2f8, Gpx1, Mir222, Dll1,
Pdgfra, Npr2, Edn1, Rbm15, Fgf8, Cx3cl1, Cripto, Sfrp2, Prcp, Col4a1, Nr4a1, Gpr4, B4galt1, Jmjd6, Loxl2, Itgb1bp1, Nrarp, Vegfd, Foxc2, Ctnnd1, Cdc42, Dag1, Notch2, Gpld1, Ahr,
Naxe, Adtrp, Otulin, Tbx20, Ihh, Mia3, Fgf2, Mir15b, Vstm4, Stk4, Nfatc4, Tgfbr2, Srf, Sema5a, Sema3e, Notch3, Rtn4, Cdh13, Cxcr4, Egr3, Tgfb1, Gbx2, Pik3r3, Notch1, Lef1,
Mir16-2, Pacsin2, Micall1, Pitx2, Adipor2, Ccn1, Flt4, Sptbn4, Parva, Clec14a, Akt1

GO term: angiogenesis
Blood vessel formation when new vessels emerge from the proliferation of pre-existing blood vessels.
Identifier: GO:0001525
Synonyms: blood vessel formation from pre-existing blood vessels
Parent terms: is a anatomical structure formation involved in morphogenesis; part of blood vessel morphogenesis
Child terms with annotated genes: branching involved in blood vessel morphogenesis (38); sprouting angiogenesis (66); intussusceptive angiogenesis (2); angiogenesis involved in wound healing (18); angiogenesis involved in coronary vascular morphogenesis (6); glomerular capillary formation (6)
